GO term: L-homoserine metabolic process
Species: Saccharomyces cerevisiae S288C
Database: Gene Ontology annotations
Description: The chemical reactions and pathways involving homoserine, alpha-amino-gamma-hydroxybutyric acid, an intermediate in the biosynthesis of cystathionine, threonine and methionine.
Identifier: GO:0009092
Synonyms: homoserine metabolism
Parent terms: is a non-proteinogenic amino acid metabolic process
Child terms with annotated genes: L-homoserine biosynthetic process (9)
Aspect: biological process
Evidence codes: IDA direct assay; IMP mutant phenotype

Genes annotated directly (2):
- MET2 (homoserine O-acetyltransferase): involved in, IDA PMID:3301801; IMP PMID:3301801
- THR1 (homoserine kinase): involved in, IDA PMID:2165904

Further genes annotated to more specific terms (8):
AAT1, AAT2, HOM2, HOM3, HOM6, PYC1, PYC2, THR4
